GO term: N(1)-acetylpolyamine oxidase activity
Species: Xenopus tropicalis
Database: Gene Ontology annotations
Description: Catalysis of the reaction: N(1)-acetylspermine + O2 + H2O = 3-acetamidopropanal + spermidine + H2O2. Also converts N(1)-acetylspermidine to putrescine, and N(1),N(12)-diacetylspermine to N(1)-acetylspermidine.
Identifier: GO:0052903
Parent terms: is a polyamine oxidase activity
Aspect: molecular function
Evidence codes: IEA electronic annotation

Genes annotated directly (1):
- smox (spermine oxidase): enables, IEA
